# congenital anomalies of the kidney and urinary tract

Organism: Homo sapiens
Source: Rat Genome Database disease ontology annotations
Evidence codes: EXP inferred from experiment; IAGP association of genotype and phenotype; ISS sequence or structural similarity

A urinary system disease characterized by structural malformations in the kidney and/or urinary tract containing vesicoureteral reflux.

Genes annotated directly (38):
- TFAP2A (transcription factor AP-2 alpha): IAGP from ClinVar PMID:21204207
- TBC1D1 (TBC1 domain family member 1): IAGP from ClinVar PMID:25741868
- TSHZ3 (teashirt zinc finger homeobox 3): IAGP from ClinVar PMID:25741868
- TRPS1 (transcriptional repressor GATA binding 1): IAGP from ClinVar PMID:11112658
- ZNG1A (Zn regulated GTPase metalloprotein activator 1A): ISS from MouseDO
- BMP4 (bone morphogenetic protein 4): susceptibility, IAGP PMID:24131739
- CDON (cell adhesion associated, oncogene regulated): IAGP from ClinVar
- ACTG1 (actin gamma 1): IAGP from ClinVar PMID:13680526
- TBX5 (T-box transcription factor 5): IAGP from ClinVar PMID:16183809
- EYA1 (EYA transcriptional coactivator and phosphatase 1): IAGP from ClinVar PMID:16813606
- KANSL1 (KAT8 regulatory NSL complex subunit 1): IAGP from ClinVar PMID:24056718
- VDR (vitamin D receptor): IAGP from ClinVar PMID:25741868
- SRGAP1 (SLIT-ROBO Rho GTPase activating protein 1): IAGP from ClinVar PMID:25741868
- DCHS1 (dachsous cadherin-related 1): IAGP from ClinVar PMID:25741868
- PKD2 (polycystin 2, transient receptor potential cation channel): IAGP from ClinVar PMID:25741868
- ZMYM2 (zinc finger MYM-type containing 2): IAGP from ClinVar PMID:25741868
- FAT4 (FAT atypical cadherin 4): IAGP from ClinVar PMID:25741868
- SLIT2 (slit guidance ligand 2): IAGP from ClinVar PMID:26026792
- GREB1L (GREB1 like retinoic acid receptor coactivator): IAGP from ClinVar PMID:25741868
- DNHD1 (dynein heavy chain domain 1): IAGP from ClinVar PMID:25741868
- HSPA1B (heat shock protein family A (Hsp70) member 1B): IAGP PMID:20692469
- ROBO2 (roundabout guidance receptor 2): IAGP from ClinVar PMID:17357069; IAGP from ClinVar PMID:25741868
- FREM1 (FRAS1 related extracellular matrix 1): IAGP from ClinVar PMID:25741868
- GDF6 (growth differentiation factor 6): IAGP from ClinVar PMID:18425797
- MED13L (mediator complex subunit 13L): IAGP from ClinVar
- NEK8 (NIMA related kinase 8): IAGP from ClinVar PMID:25741868
- SCAF4 (SR-related CTD associated factor 4): IAGP from ClinVar
- SLC6A8 (solute carrier family 6 member 8): IAGP from ClinVar PMID:16738945
- EP300 (EP300 lysine acetyltransferase): IAGP from ClinVar PMID:25741868
- GATA3 (GATA binding protein 3): IAGP from ClinVar PMID:25741868
- TBX6 (T-box transcription factor 6): EXP from CTD PMID:30578417
- PKD1 (polycystin 1, transient receptor potential channel interacting): IAGP from ClinVar; IAGP from ClinVar PMID:25741868
- SETD2 (SET domain containing 2, histone lysine methyltransferase): IAGP from ClinVar PMID:25741868
- TMEM67 (transmembrane protein 67): IAGP from ClinVar PMID:20232449
- GABRG2 (gamma-aminobutyric acid type A receptor subunit gamma2): IAGP from ClinVar PMID:25741868
- LIFR (LIF receptor subunit alpha): IAGP from ClinVar PMID:26627873; ISS from MouseDO
- MKS1 (MKS transition zone complex subunit 1): IAGP from ClinVar PMID:25741868
- COL4A1 (collagen type IV alpha 1 chain): IAGP from ClinVar PMID:25741868; IAGP from ClinVar PMID:31230195

Further genes annotated to more specific terms (14):
DSTYK, TBX18, NRIP1, RNF135, CHRNA3, MMP9, PAX2, IGDCC4, MAN2B1, CELSR3, BMP7, TIMP1, TBL1X, SPTBN4

Identifier: DOID:0080205
Synonyms: CAKUT; congenital anomalies of kidney and urinary tract; CONGENITAL ANOMALY OF KIDNEY AND URINARY TRACT; MCDK; multicystic kidney dysplasia; non-syndromic renal or urinary tract malformation
Parent terms: is a kidney disease; is a vesicoureteral reflux
Child terms with annotated genes: congenital anomalies of the kidney and urinary tract 3 (1); congenital anomalies of the kidney and urinary tract 1 (4); congenital anomalies of the kidney and urinary tract 2 (4); renal coloboma syndrome (1); ureteropelvic junction obstruction (10); BLADDER DYSFUNCTION, AUTONOMIC, WITH IMPAIRED PUPILLARY REFLEX AND SECONDARY CAKUT (1)
